# TMEM186

Organism: Homo sapiens
Source: miEAA, miRTarBase mature

microRNAs (10):
- hsa-miR-4454
- hsa-miR-6790-3p
- hsa-miR-6878-3p
- hsa-miR-2392
- hsa-miR-4757-5p
- hsa-miR-6084
- hsa-miR-6744-3p
- hsa-miR-6821-3p
- hsa-miR-3605-5p
- hsa-miR-1976
